# ERI2

Organism: Homo sapiens
Source: miEAA, NPInter mature

microRNAs (75):
hsa-miR-10a-3p hsa-miR-10b-3p hsa-miR-1224-3p hsa-miR-1238-3p hsa-miR-125a-3p hsa-miR-125b-2-3p hsa-miR-125b-5p hsa-miR-126-3p hsa-miR-1305 hsa-miR-130a-3p hsa-miR-135b-5p hsa-miR-138-2-3p hsa-miR-141-3p hsa-miR-142-3p hsa-miR-145-3p hsa-miR-148a-3p hsa-miR-153-3p hsa-miR-16-2-3p hsa-miR-182-3p hsa-miR-190a-5p hsa-miR-190b-5p hsa-miR-195-3p hsa-miR-196a-3p hsa-miR-196b-3p hsa-miR-200a-5p
hsa-miR-200b-5p hsa-miR-200c-3p hsa-miR-205-3p hsa-miR-218-2-3p hsa-miR-22-3p hsa-miR-224-3p hsa-miR-224-5p hsa-miR-23a-3p hsa-miR-23b-3p hsa-miR-29a-3p hsa-miR-3119 hsa-miR-3133 hsa-miR-3140-3p hsa-miR-3145-3p hsa-miR-3161 hsa-miR-3162-5p hsa-miR-3167 hsa-miR-3168 hsa-miR-3188 hsa-miR-331-3p hsa-miR-340-3p hsa-miR-34a-3p hsa-miR-34c-5p hsa-miR-376c-3p hsa-miR-423-5p
hsa-miR-429 hsa-miR-4299 hsa-miR-4319 hsa-miR-433-3p hsa-miR-448 hsa-miR-449a hsa-miR-449b-3p hsa-miR-489-3p hsa-miR-499a-3p hsa-miR-5195-3p hsa-miR-520f-3p hsa-miR-548b-3p hsa-miR-548q hsa-miR-549a-3p hsa-miR-578 hsa-miR-589-3p hsa-miR-590-3p hsa-miR-607 hsa-miR-609 hsa-miR-628-3p hsa-miR-7-2-3p hsa-miR-758-3p hsa-miR-876-5p hsa-miR-877-3p hsa-miR-98-5p
